Set: lateral part of JcP
Species: Mus musculus (genes given as human orthologs)
Database: Harmonizome dataset Allen Brain Atlas Adult Mouse Brain Tissue Gene Expression Profiles
Set type: tissue
Association: gene-tissue associations by differential expression of gene across tissues
Measurement: gene expression by in situ hybridization

High expression (262):
LAPTM5, INAVA, PDS5A, BZW1, SREK1, ADRA2B, RLN1, NDUFS3, EZH1, PABPC5, CTSA, EHD1, SF3A3, SPDEF, CYP7B1, MED17, TNF, RASL10A, ZBBX, RETSAT, NPR2, LY6D, CIITA, DGKA, RAB28,
EIF3H, MARCHF11, SENP2, RCC2, TTC27, RFX6, TAB2, IL10, BCL7A, NUDT13, MIB2, VPS45, MTCH1, PPP1R11, CHORDC1, TDP1, UBALD2, BLTP2, TDO2, RWDD3, CLVS2, AGXT2, LCT, RPRD1A, MYO1H,
MAP3K14, SPP2, WIPI1, CDC23, NSF, CDC40, CERS6, SLC66A2, SLCO4C1, REEP2, CLP1, SPO11, COLEC10, SARS2, ODAD2, CDH19, ZBTB17, MPI, FXYD3, NSUN7, NELL1, GPR151, GON4L, TBC1D22A, ZNF726,
SIN3B, GPN1, PKIB, C1QL2, NPRL3, KRTDAP, CHRNA3, SEC24D, ABCC4, CFAP141, SYS1, LZTR1, RSL1D1, PROX1, GID4, CCBE1, TRIM11, MECOM, KLHL22, BPTF, PPIE, MCM6, PLCD3, KLF13, PAX3,
CARMIL1, RPL27A, FBXO25, CA3, MCOLN1, SRSF10, STXBP6, NGRN, FBXO21, CEP57L1, TTLL6, MAP7D3, GBP6, GTSF1, LRFN5, ARCN1, IPPK, FBXO24, PUF60, DDX41, POPDC2, UBE2D1, CRLF1, PROS1, FNIP2,
PHIP, C19orf18, NOL4L, FYCO1, C1orf50, TANGO2, YBEY, FFAR3, TNFRSF25, TNFRSF18, RBPMS, FCER1A, SH3GL1, WDR43, INVS, SLC4A7, SERPINI2, KIAA0232, DCAKD, TRPC6, DSP, PRDM5, ZNF606, TIAL1, VWA3B,
HTR4, GPBP1, RNF8, ENKUR, TAF4B, OR5AR1, PIAS2, ST18, MVP, LRRTM4, DDX4, ADGB, IL1RAP, CXCL6, SBF1, DNAH6, TSPOAP1, CCAR1, TANC1, ERCC6L2, EYA4, VPS13C, CYB5D2, SLC51B, ELMO2,
THG1L, CXXC1, SNRPA1, UBXN1, PRC1, SLC25A42, RXFP4, PJA2, GLIS3, DDX31, ARSJ, SLC7A14, RPL18A, TSPAN32, SYDE1, CCDC85A, CRY1, OR4Q3, ZSWIM4, MPHOSPH10, SLC39A6, STON1, DHX40, NCAPD3, TTC29,
COPZ2, RRAS2, CCR10, METTL15, HDAC1, DALRD3, RNASE9, U2SURP, SIPA1L3, EPHA7, RNF141, KIF27, SLITRK3, DNAL4, TNFAIP6, EMG1, SUPV3L1, DPY19L2, SIRT1, IFT20, RANBP6, LYG2, SNX15, TTN, PIKFYVE,
ARMC3, GDPD4, VGLL2, PPIL6, FCRL1, SHPRH, TCF12, SYK, PCGF5, ZNF558, DSG4, EEF2KMT, HPN, OR52B2, LMNB2, SLC25A18, GARIN5B, AMTN, LEFTY2, TMEM258, CHCHD3, SPON1, SP1, TAF1A, RBL2,
KRT5, TTC13, GPAT3, CD2, PDE6C, TRAPPC14, RINT1, DNAH5, MRC1, NTF3, FPGT, PSMD14

Low expression (208):
SENP1, FGF6, ZSWIM3, ALPK2, AKR1C3, NME8, FAM76B, NRAS, TADA2A, SLC35F6, POLD2, TRMT10A, COX4I2, ADAM11, SLC45A2, DMP1, AP3S2, ZCCHC4, FRG1, ITGAD, PKP3, GCNT1, CLCC1, DHH, NSMCE1,
EPB41L5, CALR3, HSD17B14, ABCC6, ADM, S1PR4, DEPP1, CD320, C1orf74, EMCN, ABHD2, L3HYPDH, CXCL16, LRRC72, OR5A1, EPX, MTHFD1L, SCAMP4, FEZF1, RCC1L, OGG1, ANXA4, ADH1C, TIMD4, CCRL2,
MCM9, PCSK9, PON3, GMDS, FOXD3, EXOSC6, KIF12, HTR3A, NUAK1, RPP21, H2BC10, ZBP1, GLMP, CCDC54, TAS2R13, BCHE, HAPSTR1, SKAP1, DIO3, ZNF208, CYTIP, TEX22, ART3, MMP11, CFAP68,
CASK, TEX12, LMX1B, UBA7, SLC44A3, MPO, MS4A6A, GAREM2, BTK, ZDHHC13, CDC6, SP8, CCL1, MMP3, TAS2R4, SP7, GPRIN2, CCKBR, RLIM, UGT2B17, PLA2G2C, DNASE2, CEP70, TFF3, ACADS,
NBEAL2, SERPINA5, NRTN, RAB22A, NR2F2, CFAP20, CREB3L3, TM6SF1, NPHS2, CLDN14, FAM149B1, CCN4, TAP2, MRPS23, ZKSCAN8, SRPX, OR11L1, TMEM117, TRARG1, DET1, GABRA6, APOBEC4, SLC25A31, ZBTB21, NUF2,
CLN3, CHRNA1, CPAP, CCL22, CHRM4, SDF2L1, SHCBP1L, MCRS1, POLD4, MAEL, D2HGDH, PLA2G4A, CREB1, IL17F, JAML, SNRNP27, MEP1A, GNG13, RHEBL1, P2RX3, C17orf67, MRPL32, GHDC, HOXB8, B3GNT4,
ANXA7, HSF2, UNC119B, SH2D1A, MUC13, RMDN3, ZNF688, GLS, MKKS, AFF1, PLET1, SEMA3A, MMP20, SPMIP9, GNA14, CFAP58, SLC67A2, CENPH, BIRC5, VSIG1, ZFP42, PRKAB1, GSTA3, KIF26A, HACD1,
HOMER2, RBM44, DCAF10, ATG12, ATG2A, STX19, CCT6B, ARHGAP26, LARS2, PRSS12, HTR3B, UGT2B28, PLBD1, EGF, ERAS, B3GNT8, GASK1A, NIBAN1, FBP2, HSD17B2, PCMTD1, WEE2, FFAR4, SPN, ETNK2,
EPS8L3, KCNA10, BID, RBAK, ALDH1L2, STEAP1, TAS2R46, PFDN1
